Organism: Mus musculus
Source: Gene Ontology annotations
Aspect: biological process
Evidence codes: IMP mutant phenotype

Genes annotated directly (4):
- Gdf3 (growth differentiation factor 3): acts upstream of or within, IMP PMID:16368929
- Smad4 (SMAD family member 4): acts upstream of or within, IMP PMID:9420335
- Nodal (nodal growth differentiation factor): acts upstream of or within, IMP PMID:11311163
- Shh (sonic hedgehog signaling molecule): acts upstream of or within, IMP PMID:9731532

Further genes annotated to more specific terms (3):
- Ntf5 (neurotrophin 5)
- Pax6 (paired box 6)
- Ssbp3 (single-stranded DNA binding protein 3)

GO term: formation of anatomical boundary
The process in which the limits of an anatomical structure are generated. An anatomical structure is any biological entity that occupies space and is distinguished from its surroundings. Anatomical structures can be macroscopic such as a carpel, or microscopic such as an acrosome.
Identifier: GO:0048859
Parent terms: is a anatomical structure formation involved in morphogenesis
Child terms with annotated genes: formation of animal organ boundary (1); midbrain-hindbrain boundary initiation (1); forebrain-midbrain boundary formation (1); zona limitans intrathalamica formation (1)
